CX3C chemokine receptor binding
Mus musculus, Gene Ontology annotations

Binding to a CX3C chemokine receptor.

Identifier: GO:0031737
Synonyms: fractalkine receptor binding
Parent terms: is a chemokine receptor binding
Aspect: molecular function
Evidence codes: IDA direct assay; IEA electronic annotation; ISO sequence orthology; ISS sequence or structural similarity

Genes annotated directly (3):
- Ccl26 (C-C motif chemokine ligand 26): enables, ISO
- Cx3cl1 (C-X3-C motif chemokine ligand 1): enables, IDA PMID:18971423; ISS; IEA; ISO
- Cx3cr1 (C-X3-C motif chemokine receptor 1): enables, IEA; ISO
